Organism: Homo sapiens
Source: DGIdb

Targets (8):
- PSEN2 (presenilin 2): inhibitor; ChEMBL, DTC, TdgClinicalTrial
- APH1A (aph-1A gamma-secretase subunit): inhibitor; ChEMBL, DTC
- APH1B (aph-1B gamma-secretase subunit): inhibitor; ChEMBL, DTC
- PSENEN (presenilin enhancer, gamma-secretase subunit): inhibitor; ChEMBL, DTC
- NCSTN (nicastrin): inhibitor; ChEMBL, DTC
- GYG1 (glycogenin 1): TdgClinicalTrial
- PSEN1 (presenilin 1): inhibitor; ChEMBL, DTC, GuideToPharmacology
- GLUL (glutamate-ammonia ligase): TTD

Compound: SEMAGACESTAT
